Organism: Escherichia coli K-12
Source: Gene Ontology annotations
Aspect: molecular function
Evidence codes: EXP inferred from experiment; IBA biological aspect of ancestor; IDA direct assay; IEA electronic annotation; RCA reviewed computational analysis

Genes annotated directly (4):
- waaU: enables, IBA; RCA PMID:9535865
- waaF: enables, IDA PMID:11054112; EXP PMID:11717579; IDA PMID:35861590; IEA; 1 more
- waaQ: enables, IBA
- waaC: enables, IBA

GO term: ADP-heptose-lipopolysaccharide heptosyltransferase activity
Catalysis of the reaction: heptosyl-KDO2-lipid A + ADP-L-glycero-beta-D-manno-heptose = heptosyl2-KDO2-lipid A + ADP + H+.
Identifier: GO:0008713
Synonyms: ADP-heptose:LPS heptosyltransferase activity
Parent terms: is a lipopolysaccharide heptosyltransferase activity
